Organism: Homo sapiens
Source: Harmonizome dataset PFOCR Pathway Figure Associations 2024
Set type: pathway
Association: protein-pathway associations extracted from figures in published literature
Measurement: association by literature curation

Genes (15):
BCR, CD69, CD80, CD5, BTK, LYN, CARD11, MALT1, PLCG2, BCL10, BLNK, CD86, CD22, MYD88, CD19

Set: PMC10889086__F1
Bruton’s Tyrosine Kinase Inhibitors: Recent Updates (Pathway Figure Optical Character Recognition, )
Study: PMC10889086
Link: https://pfocr.wikipathways.org/figures/PMC10889086__F1.html
